microRNA set: NUP107
Species: Homo sapiens
Database: miEAA, miRTarBase mature

microRNAs (1):
- hsa-miR-93-5p
